# autosomal recessive intellectual developmental disorder 59

Organism: Homo sapiens
Source: Rat Genome Database disease ontology annotations
Evidence codes: IAGP association of genotype and phenotype

An autosomal recessive intellectual developmental disorder that has material basis in homozygous mutation in the IMPA1 gene on chromosome 8q21.

Genes annotated directly (1):
- IMPA1 (inositol monophosphatase 1): IAGP from ClinVar; IAGP from OMIM; IAGP from ClinVar PMID:25741868; 1 more

Identifier: DOID:0081221
Synonyms: IMPA1-RELATED CONDITION; INTELLECTUAL DISABILITY, AUTOSOMAL RECESSIVE 59; mental retardation, autosomal recessive 59; MRT59
Parent terms: is a autosomal recessive intellectual developmental disorder
